Organism: Homo sapiens
Source: Orphanet rare diseases and associated genes

Associated genes (1):
- PMP22 (peripheral myelin protein 22): disease-causing germline mutation(s) | role in the phenotype

Disease: Hereditary neuropathy with liability to pressure palsies
A rare neurologic disease characterized by recurrent mononeuropathies usually triggered by minor physical activities innocuous to healthy people.
Identifier: ORPHA:640
Parent terms: is a Partial deletion of the short arm of chromosome 17 syndrome; is a Autosomal dominant hereditary demyelinating motor and sensory neuropathy
